# MP_OVEREXPANDED_PULMONARY_ALVEOLUS

Organism: Mus musculus
Source: MSigDB 2026.2.Mm, Mammalian Phenotype Ontology

expanded volume of one or more of the saclike terminal dilations of the respiratory bronchioles, alveolar ducts and alveolar sacs across which gas exchance occurs between alveolar air and the pulmonary capillaries

Members (37):
Hps1, Fut8, Slc35c1, Hoxa5, Wwtr1, Ctsa, Eln, Smpd3, Lyst, Mmp14, Foxp2, Pald1, Tmtc3, Ltbp4, Neurod1, Adamts18, Errfi1, Hck, Abcg1, Efemp2, Sftpd, Fbn1, Loxl1, Msn, Fbln1,
Timp3, Sftpc, Cby1, Itgb6, Ap3b1, Cebpg, Hs6st1, Rassf9, Npas3, Grin1, Lrp2, Mus81

Exact source: MP:0001183
